Holoprosencephaly
Homo sapiens, Enrichr library Rare Diseases GeneRIF Gene Lists

Set type: genes associated with a disease
Resource: https://www.ncbi.nlm.nih.gov/gene/about-generif

Genes (47):
XIAP, GAS1, BOC, CHD7, TWSG1, ZIC2, SUFU, APOE, DHX9, SIX3, PRRX1, FGF8, KATNB1, FOXG1, OTX2, NEK1, APOB, TGIF2, SPRY2, DISP1, HHIP, SOX2, SHH, NR4A3, MTA1,
CRIPTO, GLI2, GPC5, CDON, NODAL, DYNC2H1, TGIF1, FGFR1, FBXW11, LHX2, PTCH1, IFNL3, EVI5L, FOXH1, NOG, SOX3, LRP2, DLL1, IL23R, HESX1, NOTCH1, STIL
